Organism: Homo sapiens
Source: Probes & Drugs

Targets (4):
- HRH1 (histamine receptor H1): biochemical pActivity 8.0
- SLC6A2 (solute carrier family 6 member 2): biochemical pActivity 7.0
- SLC6A3 (solute carrier family 6 member 3): biochemical pActivity 6.02
- SLC6A4 (solute carrier family 6 member 4): biochemical pActivity 7.14

Compound: PD091851
